Gene set: Protein processing in endoplasmic reticulum
Species: Caenorhabditis elegans
Database: WormEnrichr library KEGG 2019
Set type: genes taking part in a curated pathway

Genes (136):
cnx-1, ZC506.1, npl-4.2, pdi-3, rbx-1, F54F2.9, cdc-48.3, skr-2, dnj-27, png-1, dad-1, aagr-4, atf-4, sec-62, ubxn-2, ire-1, ostd-1, ZK686.3, sec-23, skr-6, mans-2, eif-2alpha, tram-1, unc-23, skr-21,
ubc-15, sar-1, skr-14, mans-3, sec-61.A, skr-13, hsp-70, ufd-3, skr-5, let-70, dnj-19, ubc-14, skr-3, skr-9, sel-1, hsp-1, hsp-4, kgb-2, npl-4.1, hsp-3, ubc-7, cup-2, skr-4, ubql-1, uggt-1,
pdi-6, mek-1, skr-10, mans-1, nsy-1, pdr-1, ubc-26, T14G8.3, skr-8, skr-7, xbp-1, mogs-1, hsp-110, cdc-48.2, dnj-29, marc-6, skr-17, C47E12.3, enpl-1, F11F1.1, dnj-1, T24H7.2, gcn-2, ribo-1, chn-1,
Y105E8A.2, cul-1, aagr-3, dnj-14, stt-3, sec-12, skr-1, skr-19, C14B9.2, cul-6, pdi-1, ufd-2, F44E5.4, trap-1, kgb-1, skr-18, jnk-1, hrdl-1, skr-12, dnj-7, Y54G2A.18, trap-3, F44E5.5, rnf-5, bag-1,
ile-2, crt-1, sec-61.B, der-2, ero-1, ubxn-6, cdc-48.1, pdi-2, sec-24.1, skr-16, trap-2, pek-1, ile-1, F10C2.5, ubc-6, skr-15, mans-4, rad-23, ufd-1, sec-61.G, npp-20, sel-11, skr-20, Y56A3A.2, dnj-20,
atf-6, trap-4, sec-24.2, skn-1, hsp-90, Y49E10.4, atx-3, dnj-12, ZK1307.8, ostb-1, dnj-28
